microRNA set: ZNF382
Species: Homo sapiens
Database: miEAA, miRTarBase mature

microRNAs (5):
- hsa-miR-4438
- hsa-miR-4455
- hsa-miR-574-5p
- hsa-miR-6867-5p
- hsa-miR-7151-3p
